# Photosynthesis

Organism: Rattus norvegicus
Source: SMPDB, Enrichment Map gene sets
Note: members projected from human orthologs

Genes (3):
Rpia, Tpi1l2, Rpe

Identifier: SMP0012089
